Gene set: PMC4237056-Table1.PDF-9-NFIX NFIX
Species: Homo sapiens
Database: Enrichr library Rummagene transcription factors
Study: PMC4237056
Set type: gene sets mined from supplementary tables of open-access papers
Resource: https://rummagene.com/

Genes (41):
- NLGN4X (neuroligin 4 X-linked)
- OTX1 (orthodenticle homeobox 1)
- PCDH19 (protocadherin 19)
- NIPBL (NIPBL cohesin loading factor)
- RBFOX1 (RNA binding fox-1 homolog 1)
- RAI1 (retinoic acid induced 1)
- PTEN (phosphatase and tensin homolog)
- NPHP1 (nephrocystin 1)
- PQBP1 (polyglutamine binding protein 1)
- NLGN3 (neuroligin 3)
- POMT1 (protein O-mannosyltransferase 1)
- NTF3 (neurotrophin 3)
- PHF8 (PHD finger protein 8)
- OXTR (oxytocin receptor)
- NRXN1 (neurexin 1)
- RIMS3 (regulating synaptic membrane exocytosis 3)
- RELN (reelin)
- PRSS12 (serine protease 12)
- POMGNT1 (protein O-linked mannose N-acetylglucosaminyltransferase 1 (beta 1,2-))
- NTF4 (neurotrophin 4)
- NSD1 (nuclear receptor binding SET domain protein 1)
- OTC (ornithine transcarbamylase)
- PRKCB (protein kinase C beta)
- OPHN1 (oligophrenin 1)
- PRKX (protein kinase cAMP-dependent X-linked catalytic subunit)
- PAH (phenylalanine hydroxylase)
- POGZ (pogo transposable element derived with ZNF domain)
- PRKY (protein kinase Y-linked (pseudogene))
- PTPN11 (protein tyrosine phosphatase non-receptor type 11)
- RNF135 (ring finger protein 135)
- NRXN2 (neurexin 2)
- PITX1 (paired like homeodomain 1)
- PTCHD1 (patched domain containing 1)
- NLGN4Y (neuroligin 4 Y-linked)
- RAB39B (RAB39B, member RAS oncogene family)
- NHS (NHS actin remodeling regulator)
- RAPGEF4 (Rap guanine nucleotide exchange factor 4)
- OCRL (OCRL inositol polyphosphate-5-phosphatase)
- PAFAH1B1 (platelet activating factor acetylhydrolase 1b regulatory subunit 1)
- NIPA1 (NIPA magnesium transporter 1)
- PHF6 (PHD finger protein 6)
